# lethal congenital contracture syndrome

Organism: Saccharomyces cerevisiae S288C
Source: Alliance of Genome Resources disease annotations
Evidence codes: ISS sequence or structural similarity

A syndrome characterized by congenital nonprogressive joint contractures. The contractures can involve the upper or lower limbs and/or the vertebral column, leading to various degrees of flexion or extension limitations evident at birth.

Associated genes (1):
- VPS1 (dynamin-like GTPase VPS1): implicated, ISS based on DNM2 (Hsa) PMID:37060997

Further genes annotated to more specific terms (2):
GLE1, MSS4

Identifier: DOID:0060558
Parent terms: is a autosomal recessive disease; is a spinal disease; is a physical disorder; is a arthrogryposis multiplex congenita; is a syndrome
Child terms with annotated genes: lethal congenital contracture syndrome 1 (1); lethal congenital contracture syndrome 3 (1)
